# RP11-834C11.6

Organism: Homo sapiens
Source: miEAA, NPInter mature

microRNAs (6):
hsa-miR-106a-3p, hsa-miR-25-3p, hsa-miR-363-5p, hsa-miR-367-3p, hsa-miR-92a-1-5p, hsa-miR-92b-3p
